Gene list: vm1(WBbt:0004850)
Species: Caenorhabditis elegans
Database: WormEnrichr library Anatomic Associations WormBase 2018
Set type: genes associated with an anatomical structure

Genes (15):
M60.6, rbc-1, seb-2, fbxl-4, unc-53, egl-15, rev-1, gly-18, dhs-5, npr-16, cdh-4, F44B9.2, ace-1, arrd-15, ergi-3
